Organism: Homo sapiens
Source: Enrichr library PFOCR Pathways 2023
Set type: genes read from a pathway figure of a published paper
Resource: https://pfocr.wikipathways.org/

Genes (9):
- RNF152 (ring finger protein 152)
- FOXA2 (forkhead box A2)
- RHEB (Ras homolog, mTORC1 binding)
- EGF (epidermal growth factor)
- USP4 (ubiquitin specific peptidase 4)
- SHH (sonic hedgehog signaling molecule)
- RNF186 (ring finger protein 186)
- RNF182 (ring finger protein 182)
- EGFR (epidermal growth factor receptor)

Gene set: PMC7313026 F2
Study: PMC7313026
